Organism: Drosophila melanogaster
Source: Gene Ontology annotations
Aspect: molecular function
Evidence codes: IEA electronic annotation

Genes annotated directly (1):
- Glyp: enables, IEA

GO term: 1,4-alpha-oligoglucan phosphorylase activity
Catalysis of the reaction: 1,4-alpha-D-glucosyl(n) + phosphate = 1,4-alpha-D-glucosyl(n-1) + alpha-D-glucose 1-phosphate.
Identifier: GO:0004645
Parent terms: is a hexosyltransferase activity
Child terms with annotated genes: glycogen phosphorylase activity (1)
